Set: 500 genes down-regulated by MERS-CoV in Calu-3 cells from GSE139516 6h
Species: Homo sapiens
Database: Enrichr library COVID-19 Related Gene Sets 2021
Study: GSE139516
Set type: gene sets from coronavirus studies: infection signatures, host interactors and screen hits
Resource: https://maayanlab.cloud/covid19/

Genes (472):
A4GALT, AAAS, ABCB8, ABHD14B, ABTB1, ACO2, ACOT8, ACSF2, ACSS2, ADAP1, ADM2, AGFG2, AGTRAP, AHCY, AIP, AKR1B1, AKR7A2, ALDOA, ALKBH7, ANAPC11, ANXA9, AP2S1, APRT, AQP5, ARRB2,
ASL, ASMTL, ATG7, ATOSB, ATP6V0B, ATP6V0D1, ATP6V1F, AURKAIP1, BAIAP2L2, BCAT2, BCL3, BIK, BLVRB, BOK, BTBD2, C3, CAPG, CAPN5, CAPS, CARD19, CAVIN1, CBLC, CCDC167, CCDC61, CD151,
CD320, CD81, CDC34, CDK18, CDKN2A, CHCHD10, CHCHD2, CHCHD6, CHST7, CIB1, CIB2, CITED4, CKB, CLDN2, CLDN3, CLIC1, CLPP, CLU, CNN2, COASY, COPE, CORO1B, COX6B1, COX7A2L, CPNE1,
CRIP2, CTU2, CUEDC2, CUTA, CXCR4, CYBA, CYC1, CYP2B6, CYSTM1, DALRD3, DCAF11, DCTN3, DCXR, DDIT4, DGAT1, DHPS, DHRS3, DMAC1, DNAJC4, DNM1, DPM3, DYNLL1, ECH1, ECI1, ECSIT,
EDA, EEFSEC, EHD2, EIF3CL, EIF3F, EIF3K, EIF4EBP1, ELOB, EMC9, EML2, EPAS1, EPHB4, EPS8L1, ERCC1, ERCC2, ETHE1, ETV4, FAH, FAHD2A, FAM131B, FBXW9, FDFT1, FDPS, FDXR, FGFBP1,
FIS1, FKBP4, FKBP8, FOXA3, FPGS, FSCN1, FUOM, G6PD, GALE, GALK1, GALNT14, GAMT, GCAT, GDF15, GJB1, GMPPA, GNB2, GOT1, GPKOW, GPRC5C, GPX4, GRAMD1A, GRK6, GSTP1, GSTZ1,
GTPBP6, GUK1, HACL2, HADHA, HAX1, HDAC5, HID1, HK1, HLA-A, HLA-B, HLA-C, HMG20B, HOXB4, HPCAL1, HSPA1A, HSPA1B, HSPB1, HSPBP1, HTRA2, ICAM1, IDH2, IDH3G, IGFBP4, IL17RC, IL32,
IRF3, ISYNA1, ITGA5, JPT1, KDELR1, KIAA1191, KIF3C, KIFC3, KLC4, KREMEN1, KRT13, KRT18, LARGE2, LCN2, LGALS1, LGALS4, LHPP, LITAF, LONP1, LRG1, LSM7, LY6E, MACROD1, MAF1, MAGED1,
MAGIX, MAP2K3, MAP4K2, MAPK3, MARCKSL1, MARK4, MCRS1, MDH2, MED16, METTL27, MGMT, MICB, MKNK2, MLST8, MMS19, MOSPD3, MPP2, MPST, MPV17L2, MRPL11, MRPL2, MRPL21, MRPL23, MRPL28, MRPL37,
MRPL4, MRPL41, MRPL52, MRPL55, MRPS12, MRPS34, MSRB1, MTX1, MVB12A, MVD, MYO18A, NAA38, NAPRT, NCAPH2, NDRG1, NDUFA3, NDUFAF3, NDUFB11, NDUFB4, NDUFB7, NDUFS8, NDUFV1, NECTIN2, NEU1, NFKB2,
NHERF1, NINJ1, NIPSNAP1, NLE1, NME3, NME4, NOC4L, NOP53, NOSIP, NPRL3, NR1H2, NRM, NSDHL, NSMCE1, NTHL1, NTMT1, NUBP2, NUCB1, NUDCD3, NUDT1, NYNRIN, OLFM2, OXLD1, PAK4, PBXIP1,
PCK2, PDGFB, PDK2, PDLIM1, PDLIM4, PDZK1IP1, PEF1, PEPD, PEX6, PFDN4, PFKFB4, PFKL, PGLS, PHGDH, PHLDA2, PIH1D1, PITX1, PLAUR, PLIN3, PLXND1, PNKD, PNKP, PNPLA2, PNPLA6, POC1A,
POLD2, POLR2L, POLRMT, PPFIA3, PPP1R11, PPP1R13L, PQBP1, PRADC1, PRDX6, PRELID1, PRR15L, PRR7, PRSS8, PSMB3, PSMB9, PSMC4, PTGES2, PTP4A3, PTPRH, PTTG1, PUSL1, QPCTL, RAB25, RAB34, RABAC1,
RAC2, RBM42, REEP6, RFNG, RHOC, RITA1, RNASEH2A, RNASEH2C, RNF181, RNF5, RNH1, RPL18, RPL35, RPL36, RPL39L, RPS5, RPS6KA1, RPS9, RPSA2, RPUSD3, RRAS, RTL8C, RUVBL2, SCAND1, SCNN1A,
SEC61B, SEMA4B, SEMA7A, SERPINA4, SF3A2, SF3B5, SFTA2, SH3BP1, SHKBP1, SHMT2, SIPA1, SIRT2, SKIC2, SLC16A3, SLC1A5, SLC25A1, SLC25A11, SLC26A9, SLC27A1, SLC29A4, SLC33A2, SLC45A3, SLC50A1, SLC6A14, SLPI,
SMOC1, SMTN, SNRPA, SNTA1, SNX17, SOD3, SORD, SPAG4, SPAG7, SPINT1, SPNS2, SSR4, STAP2, STARD10, STOML1, STX10, STX5, TBC1D17, TBCD, TBL3, TECR, TESC, TFE3, TFRC, TGFB1,
TGM2, TIMM17B, TIMM50, TJP3, TKFC, TM4SF4, TM7SF2, TMBIM1, TMC6, TMED1, TMEM141, TMEM161A, TMEM187, TMPRSS4, TMSB10, TMT1B, TNFAIP2, TNFRSF1A, TNIP1, TNNT1, TP53, TRADD, TRAP1, TRAPPC1, TRAPPC6A,
TRAPPC9, TRIP10, TSEN34, TSLIG3C, TSPAN1, TSPO, TST, TUBA1B, TUBA1C, TUBB, TUFM, TWF2, TXN2, UBALD2, UBC, UBE2L6, UBE2S, UBL7, UBXN1, UBXN6, UCKL1, UNC45A, UNC5A, UPK1B, USF2,
USP5, VARS2, VASP, VAT1, VGLL1, VILL, VPS28, VPS51, VPS72, VSIG1, WBP2, WDR18, WDR54, WDTC1, WNT7A, XAB2, YIF1A, ZDHHC24, ZMAT5, ZNF341, ZNHIT1, ZSWIM4
